# normal meiotic sister kinetochore association in meiotic metaphase I

Organism: Schizosaccharomyces pombe
Source: PomBase single-locus phenotype annotations

A cellular process phenotype in which meiotic sister kinetochore association in meiotic metaphase I, is normal (i.e. indistinguishable from wild type).

Genes whose perturbation gives this phenotype (2):
- cds1 (replication checkpoint kinase cds1): cds1delta (deletion, microscopy) PMID:34851403
- sgo1 (shugoshin Sgo1): sgo1delta (deletion, microscopy) PMID:34851403

Identifier: FYPO:0008078
Parent terms: is a normal meiotic cell cycle process
